Organism: Mus musculus
Source: miEAA, miRWalk GO mature

microRNAs (3):
mmu-miR-34b-5p mmu-miR-362-5p mmu-miR-758-3p

microRNA set: GO0030911 tpr domain binding
